# sensory mother cell

Organism: Drosophila melanogaster
Source: FlyBase phenotype annotations (phenotypic class, or the anatomical structure affected)

Precursor cell that can give rise to all the neuronal and support cells that form a peripheral sense organ.

Genes whose perturbation gives this phenotype (44):
- Dark (Death-associated APAF1-related killer): Dark<k11502> (increased number) PMID:16222340
- mud (mushroom body defect): mud<f01205> (P-stage) PMID:21074723; mud<4> (P-stage) PMID:21074723
- ato (atonal): ato<1> PMID:11171396; ato<1> PMID:12925594
- Nct (Nicastrin): Nct<A7> PMID:11782315; Nct<J1> PMID:11782315; Nct<J2> PMID:11782315
- dsh (dishevelled): dsh<hs.PA> PMID:8596950; dsh<1> (P-stage) PMID:21074723
- ed (echinoid): ed<lH23> (somatic clone, increased number) PMID:14627723; ed<1X5> (ectopic, somatic clone) PMID:14623820
- ac (achaete): ac<Hw-49c> (ectopic) PMID:1505522; ac<Hw-49c> PMID:1505522
- aurA (aurora A): aurA<37> (somatic clone) PMID:11967150
- mir-9a (mir-9a stem loop): mir-9a<J22> (ectopic) PMID:17015424
- dlp (dally-like): dlp<A187> (somatic clone) PMID:15647319
- pins (partner of inscuteable): pins<P62> (P-stage) PMID:21074723
- bib (big brain): bib<1> PMID:1295737
- nub (nubbin): nub<1> (ectopic) PMID:9665883
- sc (scute): sc<10-1>
- aph-1 (anterior pharynx defective 1): aph-1<D35> PMID:12771124
- peg (pegasus): peg<Del1> (third instar larval stage) PMID:34580289
- neur (neuralized): neur<11> (cell autonomous, pupal stage, somatic clone, increased number) PMID:28386027; neur<1> (ectopic, somatic clone) PMID:16093323; neur<A101> (ectopic, somatic clone) PMID:10970873; 2 more
- put (punt): put<10460> PMID:9753676; put<135> PMID:9753676
- amos (absent MD neurons and olfactory sensilla): amos<1> PMID:12925594; amos<3> PMID:12925594; amos<Tft> (ectopic) PMID:12702684; 1 more
- shg (shotgun): shg<k03401> (somatic clone) PMID:11818059; shg<1> (somatic clone) PMID:11818059
- Cul3 (Cullin 3): Cul3<06430> (cell autonomous, ectopic, somatic clone) PMID:15511641; Cul3<gft2> (cell autonomous, ectopic, somatic clone) PMID:15511641
- wake (wide awake): wake<Δ> PMID:25088559
- Delta (delta): Delta<RF> PMID:14654840; Delta<RevF10> (ectopic, somatic clone, third instar larval stage) PMID:16093323; Delta<NEQN2A-HA> (increased number, larval stage, somatic clone) PMID:37974242; 2 more
- sca (scabrous): sca<BP2> (somatic clone) PMID:12464433; sca<BP2> PMID:12464433
- wg (wingless): wg<l-17> PMID:8223270
- Psn (Presenilin): Psn<B3> PMID:10206647; Psn<C4> PMID:10206647; Psn<S3> PMID:10206647; 3 more
- amx (almondex): amx<1> PMID:1811951
- emc (extra macrochaetae): emc<2> PMID:28306128; emc<11> PMID:28306128; emc<E12> (ectopic) PMID:2044965
- shi (shibire): shi<2> PMID:9043085; shi<2> (ectopic) PMID:9043085
- l(2)gd1 (lethal (2) giant discs 1): l(2)gd1<d7> (somatic clone) PMID:12648493
- AP-2alpha (Adaptor Protein complex 2, alpha subunit): AP-2α<ear5> PMID:22474327
- Fkbp14 (FK506-binding protein 14): Fkbp14<D58> (third instar larval stage) PMID:23318643
- rumi (rumi): rumi<44> (somatic clone, heat sensitive) PMID:25378397
- ptc (patched): ptc<G20> PMID:9102309; ptc<16> PMID:9102309
- da (daughterless): da<10> (somatic clone, third instar larval stage) PMID:22949507
- pyd (polychaetoid): pyd<J14> PMID:8843398
- O-fut1 (O-fucosyltransferase 1): Ofut1<R245AKI> (somatic clone, heat sensitive) PMID:25378397; Ofut1<R245AKI> (third instar larval stage, temperature conditional) PMID:27129198
- dally (division abnormally delayed): dally<80> (somatic clone) PMID:15647319
- Notum (notum): Notum<I6> (ectopic) PMID:15647319; Notum<I6> (ectopic, somatic clone) PMID:15647319
- fz (frizzled): fz<25> PMID:11146627
- N (Notch): N<l1N-ts1> (ectopic) PMID:9043085; N<55e11> (ectopic) PMID:8787746; N<55e11> (somatic clone) PMID:9553038; 10 more
- sfl (sulfateless): sfl<03844> PMID:10421372; sfl<9B4> PMID:10421372
- Su(H) (Suppressor of Hairless): Su(H)<2> PMID:1617730; Su(H)<2> (ectopic) PMID:8787746; Su(H)<1> PMID:1617730; 5 more
- Poxn (Pox neuro): Poxn<70> PMID:9183748

Further genes annotated to more specific terms (6):
- temp (tempura)
- Sec5 (Secretory 5)
- dlg1 (discs large 1)
- par-6 (par-6)
- numb (numb)
- CRMP (Collapsin Response Mediator Protein)

Identifier: FBbt:00001137
Synonyms: sensory organ precursor cell; sensory organ progenitor cell; SMC; SOP
Parent terms: is a peripheral sensory precursor cell; part of proneural cluster
Child terms with annotated genes: external sensory organ precursor cell I (9)
